Organism: Aspergillus nidulans FGSC A4
Source: Gene Ontology annotations
Aspect: molecular function
Evidence codes: IBA biological aspect of ancestor; IEA electronic annotation

Genes annotated directly (1):
- acuF: enables, IBA; IEA

GO term: phosphoenolpyruvate carboxykinase (ATP) activity
Catalysis of the reaction: ATP + oxaloacetate = ADP + CO2 + H+ + phosphoenolpyruvate.
Identifier: GO:0004612
Parent terms: is a phosphoenolpyruvate carboxykinase activity
